Gene list: Positive Regulation of Humoral Immune Response (GO:0002922)
Species: Homo sapiens
Database: Enrichr library GO Biological Process 2026
Set type: genes annotated to a Gene Ontology biological process
Resource: http://www.geneontology.org/

Genes (10):
ACOD1, CCR7, CFHR1, CFHR2, CFHR5, FCGR2B, IL1B, PHB1, ZP3, ZP4
